Organism: Homo sapiens
Source: ENCORI (starBase), predicted sites supported by Argonaute CLIP-seq

Targets (1307):
AAGAB, ABAT, ABCA10, ABCA5, ABCC5, ABCD3, ABHD10, ABHD2, ABHD6, ABLIM1, ABT1, AC012184.2, AC020765.6, AC068831.6, AC068946.2, AC073508.2, ACIN1, ACOX1, ACTG1, ACTN2, ACTN4, ACTR1B, ADAM9, ADAR, ADCY6,
ADM, ADNP, ADRB2, AEBP2, AEN, AFAP1, AFDN, AFF4, AGO1, AGPS, AGRN, AGTPBP1, AHCYL2, AHR, AJUBA, AKAP11, AKT1S1, AL157935.2, ALDH3A2, ALG3, AMIGO2, AMMECR1L, AMOTL1, ANAPC16, ANGPTL2,
ANKFY1, ANKMY2, ANKRD46, ANKRD52, ANP32E, ANTXR1, ANXA11, AP000356.5, AP001931.2, AP1B1, AP2M1, AP3D1, APAF1, APCDD1, API5, APLP2, APOB, ARF3, ARFGEF2, ARHGAP12, ARHGAP18, ARHGEF11, ARHGEF12, ARHGEF16, ARHGEF18,
ARIH1, ARIH2, ARL2BP, ARL4C, ARL6IP6, ARMCX5, ARNT, ARPC4, ARPP19, ARRDC4, ARSJ, ASAP1, ASAP2, ASB1, ASB13, ASF1B, ASXL3, ATG9A, ATP11A, ATP11B, ATP13A3, ATP2A2, ATP2B1, ATP2B4, ATP6AP1,
ATP6AP2, ATP6V0A1, ATP6V0A2, ATPAF1, ATXN10, ATXN7L3, AUH, AURKA, AXL, B3GALNT1, B4GALT1, B4GALT5, BAK1, BAZ2A, BBX, BCAS1, BCAS3, BCAT1, BCL2L13, BCL2L2, BCL7A, BCL9L, BEND3, BHLHE40, BICD2,
BKGD, BLCAP, BLOC1S5-TXNDC5, BLTP2, BLTP3A, BNIP2, BPNT2, BSDC1, BSG, BTG1, BTN2A1, C11orf58, C19orf12, C1orf116, C5orf15, C6orf89, CAB39, CABLES1, CACNA1H, CALM1, CALM3, CAMK2D, CAMK2N1, CAMLG, CAMSAP1,
CANT1, CARD8, CARHSP1, CARNMT1, CAST, CAV1, CBL, CBR1, CBX2, CCDC117, CCDC124, CCDC6, CCN2, CCNDBP1, CCNG1, CD151, CD164, CD44, CD46, CD93, CD99L2, CDC25A, CDC27, CDC42BPB, CDC42SE1,
CDC42SE2, CDC50A, CDCA5, CDCA7, CDCA7L, CDCP1, CDH1, CDK19, CDK6, CDK9, CDKN2B, CDR2L, CDYL, CEBPA, CEBPB, CEBPG, CEND1, CEP350, CEP97, CERK, CGN, CGNL1, CHD2, CHD9, CHP1,
CHRNA2, CHST1, CHST15, CHSY1, CIRBP, CKAP2, CLDN12, CLDN4, CLEC2D, CLIC4, CLIP3, CLNS1A, CLOCK, CLTC, CMC2, CMTM4, CMTR1, CNNM3, CNOT1, CNOT11, CNOT8, CNP, COBL, COG5, COL2A1,
COL4A6, COL5A2, COL6A1, COLGALT1, COMTD1, COPB1, COQ9, CORO1C, COX15, COX19, COX20, CPD, CPSF6, CRB2, CRCP, CREB1, CREB3L2, CRIM1, CRK, CRKL, CRYL1, CSNK1A1, CSPG4, CSRNP1, CTDNEP1,
CTDSP2, CTH, CTNNB1, CTNND1, CTTN, CTXN1, CUL1, CUL3, CUL4A, CYB561, CYB561D2, CYLD, CYP26B1, CYTH2, DAAM2, DAB2IP, DBNL, DCAF15, DCAF16, DCAF7, DCP2, DCUN1D4, DDA1, DDHD1, DDHD2,
DDI2, DDX17, DDX19A, DDX23, DDX54, DDX6, DEDD, DENND4C, DENR, DGCR8, DGKD, DHCR24, DHTKD1, DHX36, DICER1, DIO2, DIP2B, DLGAP4, DMD, DNAJB11, DNAJB6, DNAJC12, DNER, DNM1L, DOCK1,
DOHH, DPM2, DSC3, DSTYK, DUSP7, DYNC1LI2, DYRK1A, E2F7, ECHDC1, EDA, EDARADD, EDEM1, EEA1, EFCAB14, EFNB2, EGR1, EHF, EID2, EIF1AD, EIF1AX, EIF2AK4, EIF3A, EIF4A2, EIF4B, EIF5,
ELF1, ELK3, ELOVL6, EMB, ENAH, ENPP2, ENPP4, ENSA, ENTR1, EPB41L5, EPHA4, EPS15, ERAL1, ERCC2, ERGIC2, ERLIN1, ERP29, ESAM, ESRP2, ESYT2, ETNK1, ETS1, ETS2, ETV1, EXOC8,
EXTL3, FAM107B, FAM171A1, FAM199X, FAM217B, FAM222B, FAM234A, FAM241A, FAM53B, FAM53C, FAM8A1, FAM91A1, FASN, FAXDC2, FBXL16, FBXL19, FBXL5, FBXO16, FBXO28, FBXO45, FBXW11, FBXW2, FBXW7, FCER2, FDXR,
FGF1, FGFR1, FGFR3, FHDC1, FHIP2A, FKBP14, FKBP8, FKTN, FLNB, FLRT3, FNBP1L, FNDC3A, FNDC3B, FNIP1, FOSL2, FOXF2, FOXJ3, FOXN3, FOXO3, FOXP1, FOXRED2, FRMD3, FRMD6, FRS2, FSAF1,
FSTL1, FSTL3, FUNDC2, FYTTD1, FZD4, FZD5, G3BP1, GABPA, GABPB1, GABPB2, GADD45A, GALNT1, GALNT6, GAPVD1, GATAD2B, GCC1, GCNT2, GDAP2, GDPD1, GFRA1, GHITM, GIGYF2, GJA1, GLIPR1, GLRX5,
GLUD1, GMFB, GNAI2, GNAQ, GNAS, GNL3L, GNPDA1, GOLGA3, GOLGA5, GOLT1B, GOSR2, GPATCH2L, GPC1, GPNMB, GPR107, GPR132, GPR137B, GPR155, GPR180, GPRC5A, GPRIN1, GREM1, GRIA3, GRK3, GRSF1,
GSE1, GSPT1, GSTM3, GTPBP2, GXYLT1, H2AZ2, HACD2, HACD3, HCFC2, HDAC1, HDAC7, HDGF, HECA, HEG1, HELLS, HGS, HIC2, HIPK1, HIPK2, HLF, HLTF, HMGA1, HMGXB4, HNRNPA3, HNRNPD,
HNRNPDL, HNRNPH1, HNRNPU, HNRNPUL1, HOXA1, HOXB9, HOXD1, HOXD11, HP1BP3, HPSE, HS3ST3B1, HSBP1, HSD17B12, HTATIP2, HTD2, HTRA1, HYCC2, HYOU1, ICMT, IDH3A, IDI1, IER2, IGF1R, IGFBP4, IKZF2,
IL17D, IL17RD, IL18R1, ILRUN, INHBB, INO80, INO80D, INPP5E, INPP5F, INTS14, IREB2, IRX4, ITGA4, ITGB5, ITM2C, ITPRIP, ITSN1, IVNS1ABP, JADE1, JAK3, JMY, JOSD1, JPT2, JUN, KANSL3,
KARS1, KAT14, KAT7, KAZN, KBTBD11, KBTBD2, KBTBD6, KCNA7, KCTD2, KDELR2, KDM3A, KDM4A, KIDINS220, KIF3B, KIF5A, KLF12, KLF3, KLF9, KLHDC10, KLHL31, KLHL42, KMT2A, KMT2D, KMT5B, KPNA3,
KPNA6, KRAS, LAMP2, LANCL1, LAPTM4A, LAPTM5, LARP1, LASP1, LATS2, LDLR, LEMD3, LEPROT, LHFPL6, LIFR, LIMD1, LITAF, LMBR1, LMTK2, LONRF2, LOXL2, LPGAT1, LPIN2, LRP6, LRRC58, LSM1,
LSM14B, LTBP2, LZTFL1, MADD, MAF, MAF1, MAGEF1, MAGT1, MAML1, MAP1B, MAP1LC3B, MAP2, MAP2K3, MAP3K3, MAP4K4, MAPK1, MAPK14, MAPK1IP1L, MAPK8, MAPK8IP3, MAPKAPK3, MARCKS, MARF1, MAT2A, MATR3,
MAX, MBD6, MBNL1, MBNL3, MBP, MCFD2, MCL1, MCM2, MCM3, MEAF6, MED13, MED20, MEF2D, METTL9, MEX3C, MFAP3, MFGE8, MGAT1, MGAT4A, MIB1, MICALL1, MIDN, MIEF2, MIER1, MIMS2,
MINDY2, MKLN1, MKNK2, MLEC, MLX, MMACHC, MMP2, MMS19, MMS22L, MN1, MNT, MOB1B, MOB3A, MOB3B, MOB4, MPC1, MPP1, MRAS, MRPL30, MRPL34, MRPL35, MRPS16, MSI2, MSN, MTCH1,
MTMR3, MTNAP1, MTR, MTURN, MTX3, MYBL1, MYC, MYD88, MYLIP, MYO6, MYT1L, NACC1, NADK, NBR1, NCAM1, NCBP2, NCLN, NCOA3, NCOA4, NCOA5, NCR3LG1, NDRG1, NDRG2, NDRG4, NECAP1,
NECTIN1, NECTIN2, NEDD4, NEDD4L, NEFL, NEK2, NEK9, NEUROD6, NEXMIF, NF2, NFAT5, NFATC3, NFE2L2, NFIX, NHERF1, NHLRC2, NHSL3, NIBAN2, NID1, NIN, NOL6, NOP9, NOS3, NPM1, NPTXR,
NR1D2, NR2F2, NRARP, NRAS, NREP, NRF1, NRGN, NRP1, NRSN1, NSD1, NSG2, NSUN4, NT5DC3, NTRK2, NUDCD3, NUDT11, NUP133, NUP153, NUP50, NUPR1, NXT2, OAZ1, OAZ2, OCRL, OPA3,
ORAI1, OS9, OSBPL10, OSBPL11, OSBPL8, OSBPL9, OTUD4, OTUD6B, P2RX5-TAX1BP3, PAAF1, PACS1, PACS2, PAFAH1B1, PAG1, PAGR1, PALM, PANK3, PANX1, PCBD1, PCDH1, PCMTD2, PCNX1, PCNX3, PDE1C, PDE2A,
PDGFA, PDK2, PDP2, PDPN, PDPR, PDXK, PDXP, PDZD2, PEA15, PEDS1, PER2, PET117, PEX14, PEX19, PGAM5, PGAP3, PGAP4, PHACTR2, PHACTR4, PHC2, PHC3, PHF13, PHF2, PHF20L1, PHF3,
PHF6, PIGA, PIGY, PIK3C2A, PIK3R1, PIK3R3, PIM1, PITPNM2, PITX2, PKD2, PLAGL1, PLAGL2, PLCG1, PLEKHA1, PLEKHA2, PLEKHJ1, PLOD1, PLOD2, PLOD3, PLPP5, PLPPR2, PLXNA1, PLXND1, PM20D2, PML,
PODXL, POLA2, POLDIP3, POLE3, POLR1C, POLR2H, POM121C, POMGNT1, POMK, POMT2, POP7, POPDC1, POT1, PPARGC1B, PPHLN1, PPIA, PPIF, PPM1F, PPM1H, PPP1R12A, PPP1R15B, PPP1R9A, PPP2R5C, PPP2R5E, PPP3R1,
PPTC7, PRC1, PRCC, PRDM2, PRDX1, PRDX2, PRELID3B, PREPL, PRKAA1, PRKAB2, PRKACA, PRKACB, PRKAR1A, PRKAR1B, PRKAR2A, PRLR, PRMT2IP, PRMT5, PRPF3, PRPF38A, PRPF40A, PRR13, PRR14L, PSD3, PSMA7,
PSMD10, PSMD4, PSMF1, PTAR1, PTBP3, PTEN, PTGES3, PTGFRN, PTGR3, PTPN21, PTPN4, PTPN9, PUM2, PURA, PWWP3A, PXDN, PXN, PYURF, QDPR, QKI, RAB10, RAB11FIP1, RAB11FIP5, RAB1B, RAB21,
RAB31, RAB39A, RAB39B, RAB6A, RAB7A, RABGAP1, RAD1, RALGAPB, RANBP9, RANGAP1, RAP2A, RAPGEF2, RAPGEF6, RARG, RASGEF1B, RASSF5, RBBP5, RBFOX1, RBFOX2, RBL2, RBM26, RBM3, RBM47, RBPJ, RC3H1,
RCAN2, RCC2, RDH10, RECK, RELL1, REST, RETREG1, REV3L, RFC3, RFK, RFLNB, RHOB, RHOQ, RHOT1, RIMOC1, RIMS3, RIMS4, RIT1, RLIG1, RLIM, RNASE1, RNASEH2C, RNF111, RNF168, RNF213,
RNF220, RNF43, RNF44, RNMT, ROR1, RPP14, RPS20, RPS6KA2, RRM1, RTF2, RTL8C, RUBCN, RXRA, S100A6, SACS, SAE1, SAMD10, SAMD8, SAMD9, SARAF, SC5D, SCAMP4, SCAMP5, SCARB2, SCCPDH,
SCD, SCO1, SCRN1, SCRN2, SDC1, SDC3, SEC22C, SEC23IP, SEC24A, SELENOF, SELENOI, SEMA4D, SEMA6A, SEMA7A, SERBP1, SERF2, SERPINB1, SERTAD2, SESN2, SETD5, SF1, SF3B3, SFT2D3, SFXN5, SH2B3,
SH3BGRL2, SH3BP2, SH3PXD2B, SHANK2, SHANK3, SHC1, SHE, SHISA5, SIAH1, SIGMAR1, SIK1, SINHCAF, SIRAL2, SKIDA1, SKP1, SLAIN2, SLC10A3, SLC12A5, SLC22A23, SLC23A2, SLC25A1, SLC25A12, SLC25A29, SLC2A1, SLC30A7,
SLC35A3, SLC35B4, SLC35F6, SLC36A1, SLC38A1, SLC38A2, SLC38A9, SLC39A14, SLC41A1, SLC43A1, SLC46A1, SLC52A2, SLC5A3, SLC66A2, SLC71A2, SLC7A1, SLC7A2, SLC7A5, SLC7A6, SLC7A6OS, SLC9A1, SLF2, SLTM, SLU7, SMAD2,
SMAD7, SMAP2, SMARCD1, SMARCD3, SMARCE1, SMG6, SMIM12, SMIM7, SMPDL3A, SMYD5, SNAP23, SNRK, SNRPD1, SNRPD3, SNTB2, SNX1, SNX13, SNX30, SORBS1, SOX13, SPCS3, SPINDOC, SPIRE1, SPOCK1, SPOP,
SPRED1, SPRY1, SPRY4, SPRYD3, SPTY2D1, SREBF2, SRF, SRGAP1, SRP72, SRPK1, SRSF11, SRSF7, SRSF9, SSH1, SSR3, SSX2IP, ST13, ST6GAL1, ST6GALNAC6, STARD7, STAT6, STC1, STEAP2, STING1, STK35,
STK38, STK4, STK40, STOM, STX12, STX3, SUGP2, SUMF2, SUMO3, SUPT16H, SUPT5H, SUSD1, SUSD6, SV2A, SWAP70, SYNJ1, SYNPO, SYNPO2L, SZRD1, TACC1, TAF5L, TAF8, TANC2, TAOK1, TATDN2,
TAX1BP3, TBC1D13, TBC1D20, TBC1D2B, TBC1D4, TBC1D9B, TBCC, TBCCD1, TBL1XR1, TCF4, TDP1, TEAD1, TECRL, TET2, TFPI, TFRC, TGFBR1, TGIF2, THAP1, THBS1, THOC2, THUMPD1, TIMM23, TJP1, TK1,
TLCD4, TM4SF1, TMCC1, TMED10, TMED4, TMED7, TMED8, TMEM101, TMEM106C, TMEM123, TMEM170A, TMEM170B, TMEM203, TMEM214, TMEM230, TMEM245, TMEM259, TMEM263, TMEM39A, TMEM41B, TMEM43, TMEM50A, TMEM50B, TMEM63B, TMEM87B,
TMOD2, TMX3, TNFAIP3, TNFRSF1A, TNFSF9, TNKS2, TNPO2, TNRC6B, TNS1, TOMM20, TOMM40, TOMM40L, TOMM70, TOP2A, TOR2A, TP53I11, TPD52, TPPP, TRAPPC10, TRAPPC14, TRIM11, TRIM13, TRIM14, TRIM22, TRIM36,
TRIM46, TRIM65, TRIP12, TSC22D2, TSKU, TSLIG3A, TTBK1, TTC19, TTC3, TTC33, TTL, TTYH3, TXNDC5, TXNRD1, TYMS, U2SURP, UBE2A, UBE2D4, UBE2E3, UBE2K, UBE2Z, UBE3B, UBFD1, UBQLN2, UBQLN4,
UBR1, UBR5, UBXN4, UBXN7, UGCG, UGGT1, UHMK1, ULK1, UNC119B, UNC13A, UNC45A, UNK, URM1, UROS, USF3, USP14, USP22, USP31, USP37, VANGL1, VAPA, VASH2, VAT1, VEGFA, VGLL3,
VHL, VPS13C, VPS26A, VPS4A, VPS53, VTA1, VTI1A, WAPL, WASF3, WDR12, WDR36, WDR37, WDR6, WDR82, WIPF1, WIPF2, WIPI2, WSB1, WSB2, XIAP, XRCC3, YARS1, YEATS2, YIPF6, YPEL1,
YTHDF1, YTHDF3, YWHAB, YWHAG, Z83844.2, ZBED4, ZBED6, ZBTB4, ZBTB47, ZBTB5, ZC3H11A, ZC3H14, ZC3H8, ZCCHC2, ZDBF2, ZDHHC9, ZFAND5, ZFHX3, ZFP36, ZFX, ZFYVE21, ZFYVE26, ZG16B, ZHX2, ZKSCAN1,
ZMAT2, ZMAT3, ZNF101, ZNF107, ZNF12, ZNF148, ZNF207, ZNF217, ZNF26, ZNF28, ZNF280D, ZNF3, ZNF395, ZNF398, ZNF451, ZNF48, ZNF483, ZNF512, ZNF512B, ZNF516, ZNF536, ZNF587, ZNF592, ZNF605, ZNF614,
ZNF621, ZNF664, ZNF704, ZNF740, ZNF776, ZNF81, ZPR1

microRNA: hsa-miR-510-5p
